cartilage development
Danio rerio, Gene Ontology annotations

The process whose specific outcome is the progression of a cartilage element over time, from its formation to the mature structure. Cartilage elements are skeletal elements that consist of connective tissue dominated by extracellular matrix containing collagen type II and large amounts of proteoglycan, particularly chondroitin sulfate.

Identifier: GO:0051216
Synonyms: cartilage biogenesis; cartilage biosynthesis; cartilage element development; cartilage formation; cartilage organ development; chondrogenesis
Parent terms: is a animal organ development; part of skeletal system development; part of connective tissue development
Child terms with annotated genes: cartilage condensation (3); chondrocyte differentiation (14); cartilage development involved in endochondral bone morphogenesis (8); cartilage morphogenesis (22)
Aspect: biological process
Evidence codes: IBA biological aspect of ancestor; IEA electronic annotation; IGI genetic interaction; IMP mutant phenotype; ISS sequence or structural similarity

Genes annotated directly (73):
- acsl4b (acyl-CoA synthetase long chain family member 4b): acts upstream of or within, IMP PMID:30264402
- acvr1l (activin A receptor, type 1 like): acts upstream of or within, IMP PMID:14648845
- acvr2aa (activin A receptor type 2Aa): acts upstream of or within, IMP PMID:15977175
- adgrg6 (adhesion G protein-coupled receptor G6): involved in, ISS
- aldh7a1 (aldehyde dehydrogenase 7 family, member A1): acts upstream of or within, IMP PMID:25004007
- alx3 (ALX homeobox 3): acts upstream of or within, IGI with ZFIN:ZDB-GENO-241015-11 PMID:38063857; IGI with ZFIN:ZDB-GENO-241015-12 PMID:38063857; IGI with ZFIN:ZDB-GENO-241015-13 PMID:38063857; IGI with ZFIN:ZDB-GENO-241015-9 PMID:38063857; 1 more
- and1 (actinodin1): acts upstream of or within, IGI with ZFIN:ZDB-MRPHLNO-100726-5, ZFIN:ZDB-MRPHLNO-100804-4 PMID:20574421
- b3gat3 (beta-1,3-glucuronyltransferase 3 (glucuronosyltransferase I)): acts upstream of or within, IMP PMID:21294126
- b4galt7 (beta-1,4-galactosyltransferase 7): acts upstream of or within, IMP PMID:31862401
- barx1 (BARX homeobox 1): acts upstream of or within, IMP PMID:18590717
- chd7 (chromodomain helicase DNA binding protein 7): acts upstream of or within, IMP PMID:23920116; IMP PMID:38477756 | involved in, IMP PMID:36568983
- cnbpa (CCHC-type zinc finger, nucleic acid binding protein a): acts upstream of or within, IMP PMID:21999883
- col11a1a (collagen, type XI, alpha 1a): acts upstream of or within, IMP PMID:32872105
- col11a2 (collagen, type XI, alpha 2): acts upstream of or within, IMP PMID:30249781
- creb3l2 (cAMP responsive element binding protein 3 like 2): involved in, ISS
- dcaf7 (ddb1 and cul4 associated factor 7): acts upstream of or within, IGI with ZFIN:ZDB-GENO-100517-6, ZFIN:ZDB-MRPHLNO-051221-3 PMID:16759393; IMP PMID:16759393; IMP PMID:23349862
- ddrgk1 (DDRGK domain containing 1): acts upstream of or within, IMP PMID:28263186 | involved in, IBA; IEA
- dlx1a (distal-less homeobox 1a): acts upstream of or within, IGI with ZFIN:ZDB-MRPHLNO-080429-1, ZFIN:ZDB-MRPHLNO-080429-2 PMID:18158147
- dlx2a (distal-less homeobox 2a): acts upstream of or within, IGI with ZFIN:ZDB-MRPHLNO-080429-1, ZFIN:ZDB-MRPHLNO-080429-2 PMID:18158147; IMP PMID:18158147 | involved in, IEA
- dlx3b (distal-less homeobox 3b): acts upstream of or within, IGI with ZFIN:ZDB-MRPHLNO-041109-1, ZFIN:ZDB-MRPHLNO-060822-7 PMID:16678149 | involved in, IEA
- dlx5a (distal-less homeobox 5a): acts upstream of or within, IGI with ZFIN:ZDB-MRPHLNO-041109-1, ZFIN:ZDB-MRPHLNO-060822-7 PMID:16678149 | involved in, IEA
- dnmt1 (DNA methyltransferase 1): acts upstream of or within, IMP PMID:19946145
- ednrab (endothelin receptor type Ab): acts upstream of or within, IGI with ZFIN:ZDB-MRPHLNO-070829-1, ZFIN:ZDB-MRPHLNO-070829-2 PMID:25772936
- efemp1 (EGF-like fibulin extracellular matrix protein 1): acts upstream of or within, IMP PMID:38200805
- egf (epidermal growth factor): acts upstream of or within, IMP PMID:24262764
- ext2 (exostosin glycosyltransferase 2): acts upstream of or within, IMP PMID:18654627; IMP PMID:21294126
- faf1 (Fas associated factor 1): acts upstream of or within, IMP PMID:21295280
- fgf3 (fibroblast growth factor 3): acts upstream of or within, IMP PMID:14651935; IMP PMID:15327784; IMP PMID:15509770
- fgf8a (fibroblast growth factor 8a): acts upstream of or within, IMP PMID:14651935; IMP PMID:15509770; IMP PMID:16754885
- fgfr1a (fibroblast growth factor receptor 1a): acts upstream of or within, IGI with ZFIN:ZDB-GENO-211228-3 PMID:31175226 | involved in, IEA
- fgfr1b (fibroblast growth factor receptor 1b): acts upstream of or within, IGI with ZFIN:ZDB-GENO-211228-3 PMID:31175226
- fgfr2 (fibroblast growth factor receptor 2): acts upstream of or within, IGI with ZFIN:ZDB-GENO-211228-3 PMID:31175226 | involved in, IEA
- fn1a (fibronectin 1a): acts upstream of or within, IGI with ZFIN:ZDB-GENO-221208-11 PMID:35732225; IMP PMID:35732225
- foxc1a (forkhead box C1a): acts upstream of or within, IMP PMID:29777011
- foxc1b (forkhead box C1b): acts upstream of or within, IMP PMID:29777011
- foxd3 (forkhead box D3): acts upstream of or within, IMP PMID:16364284
- furinb (furin, paired basic amino acid cleaving enzyme b): acts upstream of or within, IGI with ZFIN:ZDB-GENO-980202-1065, ZFIN:ZDB-MRPHLNO-060822-3 PMID:16678149; IMP PMID:16678149
- gldc (glycine decarboxylase): acts upstream of or within, IMP PMID:36551976
- gnptab (N-acetylglucosamine-1-phosphate transferase subunits alpha and beta): acts upstream of or within, IMP PMID:25505245; IGI with ctsk PMID:26404503; IMP PMID:26404503
- htt (huntingtin): acts upstream of or within, IMP PMID:19451134; IMP PMID:19797250
- inka1a (inka box actin regulator 1a): acts upstream of or within, IMP PMID:17314132
- kat6a (lysine acetyltransferase 6A): acts upstream of or within, IGI with ZFIN:ZDB-GENO-100517-6, ZFIN:ZDB-MRPHLNO-051221-3 PMID:16759393; IMP PMID:16774997
- kif5ba (kinesin family member 5B, a): acts upstream of or within, IGI with kif5ba PMID:28715414; IGI with kif5bb PMID:28715414
- kif5bb (kinesin family member 5B, b): acts upstream of or within, IGI with kif5ba PMID:28715414; IGI with kif5bb PMID:28715414
- lrp5 (low density lipoprotein receptor-related protein 5): acts upstream of or within, IMP PMID:33957005
- marcksl1a (MARCKS-like 1a): acts upstream of or within, IMP PMID:27554589
- marcksl1b (MARCKS-like 1b): acts upstream of or within, IMP PMID:27554589
- matn1 (matrilin 1): acts upstream of or within, IMP PMID:24293366
- mbtps1 (membrane-bound transcription factor peptidase, site 1): acts upstream of or within, IMP PMID:14612568
- mynn (myoneurin): acts upstream of or within, IGI with ZFIN:ZDB-GENO-230118-9, ZFIN:ZDB-MRPHLNO-221205-4 PMID:35712083; IMP PMID:35712083
- nomo (nodal modulator): involved in, IMP PMID:30539698
- nr5a2 (nuclear receptor subfamily 5, group A, member 2): acts upstream of or within, IMP PMID:18950725 | involved in, IMP PMID:36905926
- nsd2 (nuclear receptor binding SET domain protein 2): acts upstream of or within, IMP PMID:20946879
- ostn (osteocrin): acts upstream of or within, IMP PMID:27993976
- pappa2 (pappalysin 2): acts upstream of or within, IMP PMID:25236600
- polr1d (RNA polymerase I and III subunit D): acts upstream of or within, IMP PMID:27448281
- ppm1aa (protein phosphatase, Mg2+/Mn2+ dependent, 1Aa): acts upstream of or within, IGI with ZFIN:ZDB-GENO-230118-9, ZFIN:ZDB-MRPHLNO-221205-4 PMID:35712083
- runx2b (RUNX family transcription factor 2b): acts upstream of or within, IMP PMID:17013873
- runx3 (RUNX family transcription factor 3): acts upstream of or within, IMP PMID:17013873
- scfd1 (sec1 family domain containing 1): acts upstream of or within, IMP PMID:27851892
- sec23a (Sec23 homolog A, coat complex II component): acts upstream of or within, IMP PMID:16980978; IMP PMID:16980979
- sec23b (SEC23 homolog B, coat complex II component): acts upstream of or within, IMP PMID:16980978
- sema3d (sema domain, immunoglobulin domain (Ig), short basic domain, secreted, (semaphorin) 3D): acts upstream of or within, IMP PMID:16860789
- skia (SKI proto-oncogene a): acts upstream of or within, IMP PMID:23023332
- slc10a7 (solute carrier family 10 member 7): acts upstream of or within, IMP PMID:29878199
- smarcal1 (SWI/SNF related, matrix associated, actin dependent regulator of chromatin, subfamily a-like 1): acts upstream of or within, IMP PMID:20036229
- smo (smoothened, frizzled class receptor): acts upstream of or within, IMP PMID:16481351
- sox9a (SRY-box transcription factor 9a): acts upstream of or within, IMP PMID:12397114; IMP PMID:15689370; IMP PMID:18950725
- tasp1 (taspase, threonine aspartase, 1): acts upstream of or within, IMP PMID:35512351
- tfap2a (transcription factor AP-2 alpha): acts upstream of or within, IGI with ZFIN:ZDB-GENO-980202-957, ZFIN:ZDB-MRPHLNO-050729-2 PMID:15944192; IGI with ZFIN:ZDB-GENO-241015-11 PMID:38063857; IGI with ZFIN:ZDB-GENO-241015-12 PMID:38063857; IGI with ZFIN:ZDB-GENO-241015-13 PMID:38063857; 2 more
- tfap2b (transcription factor AP-2 beta): acts upstream of or within, IGI with ZFIN:ZDB-GENO-980202-957, ZFIN:ZDB-MRPHLNO-050729-2 PMID:15944192
- uxs1 (UDP-glucuronate decarboxylase 1): acts upstream of or within, IMP PMID:21294126
- yap1 (Yes1 associated transcriptional regulator): acts upstream of or within, IMP PMID:19393221

Genes annotated directly: involved in, IEA (4):
snorc, dlx2b, sulf2b, sulf2a

Further genes annotated to more specific terms (30):
- gfpt1 (glutamine--fructose-6-phosphate transaminase 1)
- foxe1 (forkhead box E1)
- plcb3 (phospholipase C, beta 3 (phosphatidylinositol-specific))
- ltv1 (LTV1 ribosome biogenesis factor)
- cachd1 (cache domain containing 1)
- mustn1b (musculoskeletal, embryonic nuclear protein 1b)
- cyp26b1 (cytochrome P450 family 26 subfamily B member 1)
- mef2ca (myocyte enhancer factor 2ca)
- pappaa (pregnancy-associated plasma protein A, pappalysin 1a)
- alcama (activated leukocyte cell adhesion molecule a)
- tsku (tsukushi small leucine rich proteoglycan homolog (Xenopus laevis))
- smc5 (structural maintenance of chromosomes 5)
- wls (Wnt ligand secretion mediator)
- cdh2 (cadherin 2, type 1, N-cadherin (neuronal))
- sec24d (SEC24 homolog D, COPII coat complex component)
- notch2 (notch receptor 2)
- mustn1a (musculoskeletal, embryonic nuclear protein 1a)
- amer1 (APC membrane recruitment protein 1)
- rap1b (RAP1B, member of RAS oncogene family)
- jag1b (jagged canonical Notch ligand 1b)
- chrna1 (cholinergic receptor nicotinic alpha 1 subunit)
- trrap (transformation/transcription domain-associated protein)
- elf3 (E74 like ETS transcription factor 3)
- wnt5b (wingless-type MMTV integration site family, member 5b)
- dchs2 (dachsous cadherin-related 2)
- hcfc1b (host cell factor C1b)
- kmt2d (lysine methyltransferase 2D)
- tbx1 (T-box transcription factor 1)
- l1camb (L1 cell adhesion molecule, paralog b)
- crispld2 (cysteine rich secretory protein LCCL domain containing 2)
